Organism: Mus musculus
Source: Gene Ontology annotations
Aspect: molecular function
Evidence codes: IEA electronic annotation; ISO sequence orthology; ISS sequence or structural similarity

Genes annotated directly (3):
- Adrb1: enables, IEA
- Adrb2: enables, IEA
- Adrb3: enables, IEA; ISS; ISO

Further genes annotated to more specific terms (1):
Gpr88

GO term: beta-adrenergic receptor activity
Combining with epinephrine or norepinephrine to initiate a change in cell activity via activation of a G protein, with pharmacological characteristics of beta-adrenergic receptors; the activity involves transmitting the signal to the Gs alpha subunit of a heterotrimeric G protein.
Identifier: GO:0004939
Synonyms: beta adrenoceptor
Parent terms: is a adrenergic receptor activity
Child terms with annotated genes: beta1-adrenergic receptor activity (1); beta2-adrenergic receptor activity (2); beta3-adrenergic receptor activity (1)
